Organism: Candida dubliniensis CD36
Source: Gene Ontology annotations
Aspect: molecular function
Evidence codes: IEA electronic annotation

Genes annotated directly: enables, IEA (24):
- CD36_29560
- CD36_42520 (putative phosphotransferase)
- TOR1
- MEC1
- LCB4
- PRO1 (glutamate 5-kinase)
- CD36_41080 (uncharacterized protein)
- CD36_05650 (1-phosphatidylinositol 4-kinase)
- URK1
- GUT1
- XKS1 (xylulokinase)
- CD36_81490 (uncharacterized protein)
- KCS1
- RBK1 (putative ribokinase)
- IPK2 (inositol polyphosphate multikinase)
- TEL1
- ADO1
- VPS34 (phosphatidylinositol 3-kinase)
- CD36_70080 (uncharacterized protein)
- STT4 (1-phosphatidylinositol 4-kinase)
- PIKalpha
- GAL1 (galactokinase)
- CD36_18990 (gluconokinase)
- CD36_05330

Further genes annotated to more specific terms (109):
GCN2, CD36_83820, KSP1, GLK4, CD36_72030, PBS2, DBF2, CD36_06280, CD36_07120, CD36_18430, CD36_73780, PAN3, BUD16, FAB1, FUN31, CD36_33350, CD36_22400, HOG1, RCK2, YPD1, CD36_31490, HRK1, CD36_04530, CD36_21800, SNF1,
RIO2, CD36_02170, CMK1, CD36_27170, AFL1, CD36_44170, CD36_85410, RAD53, CD36_15730, HRR25, SSN3, SSK2, CD36_80720, AKL1, CD36_70270, CSK1, URA6, CLA4, PRR2, CDC7, CST20, HST7, SLN1, CEK1, TPK1,
YAK1, PKH3, IPL1, KNS1, CDC15, PHO85, KIN2, HOM6, IRE1, YCK2, CD36_05100, SCH9, CEK2, BCK1, CD36_05940, CD36_03260, CHK1, HXK2, CD36_62380, CDC28, CD36_10390, CD36_54730, CAK1, CKA1, ATG1,
VPS15, CD36_61840, POS5, CD36_52940, NPR1, CD36_82230, CKA2, CD36_05760, CBK1, SHA3, KIN3, CD36_19010, CD36_62350, MKK2, MPS1, CMK2, CD36_10270, STE11, CD36_11350, CD36_20920, MKC1, CD36_52220, CRK1, RIM11, TPK2,
GIN4, ADK1, PRK1, CD36_08050, MSS4, NIK1, SWE1, PKC1, GLK1

GO term: kinase activity
Catalysis of the transfer of a phosphate group, usually from ATP, to a substrate molecule.
Identifier: GO:0016301
Synonyms: phosphokinase activity
Parent terms: is a transferase activity, transferring phosphorus-containing groups
Child terms with annotated genes: lipid kinase activity (3); NAD+ kinase activity (1); dephospho-CoA kinase activity (1); protein kinase activity (93); pyridoxal kinase activity (2); carbohydrate kinase activity (6); amino acid kinase activity (1); nucleobase-containing compound kinase activity (4); inositol phosphate kinase activity (1)
